# PMC9932204-Table2.DOCX-2-Supplemental Table 2C The Detection Rates For Each Gene In The ERBB Pathway EGFR

Organism: Homo sapiens
Source: Enrichr library Rummagene kinases
Set type: gene sets mined from supplementary tables of open-access papers
Resource: https://rummagene.com/

Genes (14):
AKT1, ARAF, BRAF, EGFR, ERBB2, ERBB3, ERBB4, HRAS, KRAS, MAP2K1, MTOR, NRG1, PIK3CA, RAF1

Study: PMC9932204
